Organism: Mus musculus
Source: miEAA, miRWalk GO mature

microRNAs (2):
mmu-miR-145a-5p mmu-miR-1a-3p

microRNA set: GO0045415 negative regulation of interleukin 8 biosynthetic process
